Set: regulation of melanosome transport (GO:1902908)
Species: Danio rerio
Database: FishEnrichr library GO Biological Process GeneRIF Predicted zscore
Set type: genes predicted for the term from their co-expression with genes already linked to it

Genes (75):
- lhx4 (LIM homeobox 4)
- six3b (SIX homeobox 3b)
- cdkl1 (cyclin dependent kinase like 1 (CDC2 related kinase))
- kita (KIT proto-oncogene, receptor tyrosine kinase a)
- six7 (SIX homeobox 7)
- mef2d (myocyte enhancer factor 2d)
- fscn2b (fascin actin-bundling protein 2, retinal b)
- kif17 (kinesin family member 17)
- col18a1a (collagen type XVIII alpha 1 chain a)
- vegfaa (vascular endothelial growth factor Aa)
- cdh2 (cadherin 2, type 1, N-cadherin (neuronal))
- slc24a5 (solute carrier family 24 member 5)
- pde6c (phosphodiesterase 6C, cGMP-specific, cone, alpha prime)
- foxo4 (forkhead box O4)
- dzip1l (DAZ interacting zinc finger protein 1 like)
- rbp3 (retinol binding protein 3)
- elovl4b (ELOVL fatty acid elongase 4b)
- pmela (premelanosome protein a)
- ninl (ninein-like)
- guca1ab.1 (guanylate cyclase activator 1Ab.1)
- cetn4 (centrin 4)
- ift54 (intraflagellar transport 54)
- sycp1 (synaptonemal complex protein 1)
- egfra (epidermal growth factor receptor a (erythroblastic leukemia viral (v-erb-b) oncogene homolog, avian))
- mitfa (melanocyte inducing transcription factor a)
- dmrt1 (doublesex and mab-3 related transcription factor 1)
- ndrg1b (N-myc downstream regulated 1b)
- inhbb (inhibin subunit beta B)
- ncor1 (nuclear receptor corepressor 1)
- ahi1 (Abelson helper integration site 1)
- slc6a9 (solute carrier family 6 member 9)
- tbx2b (T-box transcription factor 2b)
- itgb8 (integrin subunit beta 8)
- hs3st3l (heparan sulfate (glucosamine) 3-O-sulfotransferase 3-like)
- gli2a (GLI family zinc finger 2a)
- sema6d (semaphorin 6D)
- crb1 (crumbs cell polarity complex component 1)
- cdc14aa (cell division cycle 14Aa)
- jag1b (jagged canonical Notch ligand 1b)
- map9 (microtubule-associated protein 9)
- chrna6 (cholinergic receptor, nicotinic, alpha 6)
- aqp4 (aquaporin 4)
- lrp2a (low density lipoprotein receptor-related protein 2a)
- gatd3l (glutamine amidotransferase class 1 domain containing 3, like)
- gnb1a (G protein subunit beta 1a)
- rho (rhodopsin)
- drc4 (dynein regulatory complex subunit 4)
- irf3 (interferon regulatory factor 3)
- daw1 (dynein assembly factor with WD repeats 1)
- pax6b (paired box 6b)
- prdm5 (PR domain containing 5)
- stk36 (serine/threonine kinase 36 (fused homolog, Drosophila))
- dnaaf4 (dynein axonemal assembly factor 4)
- hs3st1l2 (heparan sulfate (glucosamine) 3-O-sulfotransferase 1-like 2)
- thrb (thyroid hormone receptor beta)
- stra6 (signaling receptor and transporter of retinol STRA6)
- cfap53 (cilia and flagella associated protein 53)
- foxj1a (forkhead box J1a)
- slc2a10 (solute carrier family 2 member 10)
- cldn5a (claudin 5a)
- gnb5b (G protein subunit beta 5b)
- unc119a1 (unc-119 lipid binding chaperone a1)
- gsdf (gonadal somatic cell derived factor)
- mdka (midkine a)
- cc2d2a (coiled-coil and C2 domain containing 2A)
- nme2a (NME/NM23 nucleoside diphosphate kinase 2a)
- cep72 (centrosomal protein 72)
- scrib (scribble planar cell polarity protein)
- opn4.1 (opsin 4.1)
- rhol (rhodopsin, like)
- opn1lw2 (opsin 1 (cone pigments), long-wave-sensitive, 2)
- pdha1b (pyruvate dehydrogenase E1 subunit alpha 1b)
- opn1lw1 (opsin 1 (cone pigments), long-wave-sensitive, 1)
- slc45a2 (solute carrier family 45 member 2)
- prnpa (prion protein a (Kanno blood group))
